# LPA4-mediated signaling events

Organism: Mus musculus
Source: NCI-Nature Pathway Interaction Database, Enrichment Map gene sets
Note: members projected from human orthologs

Genes (14):
Adcy1, Adcy2, Adcy3, Adcy4, Adcy5, Adcy6, Adcy7, Adcy8, Adcy9, Creb1, Lpar4, Prkaca, Prkce, Rps6ka5
